VDR (vitamin D receptor)
Homo sapiens, ChEA3 tissue library, retina

Content: genes co-expressed with the factor in samples of this tissue

Co-expressed genes (300):
PFN1, GPR39, TGM2, LIF, UBASH3B, PLCB3, SHC1, MT2A, BICC1, ITPR3, CHST7, ECE1, S100A6, SYNJ2, APOBEC3B, ARF6, FKBP1A, ITGA3, NFKB2, EBI3, MICB, RIGI, SQOR, ANO6, CAP1,
GNA12, EPHA2, TM4SF1, SH3BP1, TRIM14, PEDS1-UBE2V1, NAP1L4P1, ABC13-47488600E17.1, SVIL2P, CD44, DLG5, ASAP1, PLP2, FHOD1, VASP, ELK3, ACO1, MICAL2, ESYT1, TWF2, STEAP3, PLIN3, CMTM3, SVIL, TAP2,
S100A10, S100A11, CSRP1, ERRFI1, C10orf55, SNX9, CAVIN1, RANGAP1, SNAI1, KIRREL1, ACTB, COTL1, MYOF, BATF3, FRMD8, ZNFX1, OSMR, NFKB1, SLC25A37, MSRB3, NDE1, PADI3, ARHGAP29, OAS3, CMTM1,
FBLIM1, NIBAN2, CH17-296N19.1, EIF5A, TAPBP, SNX7, VCL, IRF2BPL, FLNA, ERAP1, TEP1, KRT18, RP11-686D22.7, SLC25A43, TMEM63A, KCNN4, HPCAL1, ITGB1P1, CKLF, MYO1C, RASA3, SECTM1, AHNAK, SLC4A11, IKBKE,
SIPA1, PLAU, RP13-39P12.2, HDAC7, TRIM25, CNN2, THSD4, ACTR3, TMEM44, NECAP2, SERPINB8, RBMS2, CD109, MEAK7, CELSR1, TPCN1, MAP3K14, ISY1-RAB43, HEXIM1, ZC3HAV1, SRGAP2D, PPP1R18, LOXL2, MTHFD1, TGOLN2,
FHL2, VANGL1, LGALS1, TRIP10, RRAS, ADGRE5, ZC3H12A, GCN1, CD82, CLIC1, SP6, ELK1, ETS1, BCL3, MYEOV, SLC1A5, TICAM1, LRRC8E, HELZ2, TLN1, AC108463.2, ISG15, NNMT, NQO1, B4GALT5,
CYFIP1, RTEL1, SMURF1, SZRD1, ULBP3, BCAR3, STK10, TRIM32, DIAPH1, S100A3, PRR11, CD37, SH2B3, GFI1, SLC16A13, ISM1, FXYD5, DLC1, CYP2F2P, LIPA, MRC2, RNPEP, DSG2, ITGB1, OR6L2P,
APOBEC3C, LAMB3, FNDC3B, MYH9, CAPN2, EDEM1, KCNJ5-AS1, CPNE2, SLC23A3, CAV1, RP11-33O4.2, SLC38A2, RPL18AP7, UCN2, ZDHHC7, S100A13, PRKAA1, SBNO2, LMNB2, UGCG, PTPN14, ACTN1, TK2, EVI2A, TOR4A,
PLEKHN1, ZBED2, S100A16, HSD17B1P1, PCYT1A, MTMR11, WASF2, PLD2, MAP3K6, MAVS, RELB, GCSAM, EHD1, MYBL2, CC2D1B, BAIAP2L1, APOBEC3F, ILK, ELL, SNAI3, PARP14, TPM4, MOB3A, CKLF-CMTM1, MTHFD1L,
KIF18B, CPNE1, DYSF, MPZL1, WNT7B, POFUT1, TPX2, PPM1F, ETHE1, SATB2, EMP3, GPRC5D, STC2, TCF19, AKR1B1, SDC4, RP11-686D22.3, FHL3, TRIM7, CTTN, CAPZA1, AP1M2, LRRFIP1, IRF1, HRH1,
TCF3, EIF3I, SSH1, ATP8B2, DLG1, SLC9A7, RGS19, ANXA2, PRKAG2, CFL1, ROR1, PGAM1P7, SMURF2, ANKRD11, GALNS, MT1JP, SLC9A5, STX11, RARG, SRPX, CDC42SE1, TAX1BP3, MSN, PPFIBP1, ADGRG6,
TFE3, NKX2-5, IFIH1, IER3, BCL10, LTBP4, RHOC, CDC25B, GART, FBXW4P1, HMGN1P3, ANO10, IGF2R, FAM120A, LAMP1, RP11-45M22.4, TTPAL, SLC29A1, RRAS2, FLII, NRGN, SMAD3, SH3BP4, AXL, RSU1
